aminoacyltransferase activity
Homo sapiens, Gene Ontology annotations

Catalysis of the transfer of an amino-acyl group from one compound (donor) to another (acceptor).

Identifier: GO:0016755
Synonyms: transferase activity, transferring amino-acyl groups
Parent terms: is a acyltransferase activity
Child terms with annotated genes: peptidyltransferase activity (2); protein-glutamine gamma-glutamyltransferase activity (9); arginyl-tRNA--protein transferase activity (1); glutaminyl-peptide cyclotransferase activity (2); ubiquitin-like protein transferase activity (499)
Aspect: molecular function
Further genes annotated only to more specific terms: 513
Evidence codes: IDA direct assay

Complexes and other annotated entities (1):
- UBC13-MMS2 ubiquitin-conjugating enzyme E2 complex: enables, IDA PMID:10089880
